mitotic cytokinesis
Homo sapiens, Gene Ontology annotations

A cell cycle process that results in the division of the cytoplasm of a cell after mitosis, resulting in the separation of the original cell into two daughter cells.

Identifier: GO:0000281
Synonyms: cytokinesis after mitosis
Parent terms: is a cytoskeleton-dependent cytokinesis; is a mitotic cell cycle process
Child terms with annotated genes: mitotic cytokinetic process (32)
Aspect: biological process
Evidence codes: IBA biological aspect of ancestor; IC inferred by curator; IDA direct assay; IEA electronic annotation; IGI genetic interaction; IMP mutant phenotype; ISS sequence or structural similarity; NAS non-traceable author statement; TAS traceable author statement

Genes annotated directly (57):
- ANK3 (ankyrin 3): involved in, IMP (occurs in bronchial epithelial cell) PMID:14757759; IMP PMID:17620337
- ANLN (anillin, actin binding protein): acts upstream of or within, IDA PMID:10931866 | involved in, IBA
- APC (APC regulator of Wnt signaling pathway): acts upstream of or within, IMP PMID:17570218
- ARL3 (ARF like GTPase 3): involved in, IMP PMID:16525022
- AURKB (aurora kinase B): involved in, NAS PMID:17956729
- BBS4 (Bardet-Biedl syndrome 4): involved in, IMP PMID:15107855
- BIRC5 (baculoviral IAP repeat containing 5): involved in, IMP PMID:12805209; NAS PMID:17956729; IBA
- CDCA8 (cell division cycle associated 8): involved in, NAS PMID:17956729
- CENPA (centromere protein A): involved in, IMP PMID:27499292
- CEP55 (centrosomal protein 55): acts upstream of or within, IGI with PIN1 PMID:19638580 | involved in, IEA
- CHMP4B (charged multivesicular body protein 4B): involved in, IMP PMID:21310966
- CIT (citron rho-interacting serine/threonine kinase): involved in, IMP PMID:16236794; IMP PMID:27453578; IEA
- CKAP2 (cytoskeleton associated protein 2): acts upstream of or within, IGI with TP53 PMID:16061649
- CUL7 (cullin 7): involved in, IMP PMID:24793695
- ECT2 (epithelial cell transforming 2): involved in, IMP PMID:16236794; IBA
- EFHC1 (EF-hand domain containing 1): involved in, IMP PMID:28370826; IBA
- ESPL1 (extra spindle pole bodies like 1, separase): involved in, NAS PMID:11509732
- EXOC1 (exocyst complex component 1): involved in, NAS PMID:22420621
- EXOC2 (exocyst complex component 2): involved in, NAS PMID:22420621
- EXOC3 (exocyst complex component 3): involved in, NAS PMID:22420621
- EXOC4 (exocyst complex component 4): involved in, NAS PMID:22420621
- EXOC5 (exocyst complex component 5): involved in, NAS PMID:22420621
- EXOC6 (exocyst complex component 6): involved in, NAS PMID:22420621
- EXOC6B (exocyst complex component 6B): involved in, NAS PMID:22420621
- EXOC7 (exocyst complex component 7): involved in, NAS PMID:22420621
- EXOC8 (exocyst complex component 8): involved in, NAS PMID:22420621
- IER3IP1 (immediate early response 3 interacting protein 1): involved in, IGI with FB:FBgn0052069 PMID:40991444
- INCENP (inner centromere protein): involved in, IMP PMID:16239925; NAS PMID:17956729; IBA
- JTB (jumping translocation breakpoint): involved in, IMP PMID:21225229; IBA
- KIF20A (kinesin family member 20A): involved in, IMP PMID:15843429
- KIF23 (kinesin family member 23): involved in, IMP PMID:15843429; IMP PMID:16236794
- KIF4A (kinesin family member 4A): involved in, IMP PMID:15843429
- KIF4B (kinesin family member 4B): involved in, IMP PMID:15843429
- MITD1 (microtubule interacting and trafficking domain containing 1): involved in, IMP PMID:23045692
- MYH10 (myosin heavy chain 10): acts upstream of or within, IDA PMID:15774463 | involved in, IBA
- NUSAP1 (nucleolar and spindle associated protein 1): acts upstream of or within, IDA PMID:12963707 | involved in, IEA; IBA
- PDCD6IP (programmed cell death 6 interacting protein): involved in, IDA PMID:18641129; IBA
- PLK1 (polo like kinase 1): involved in, IDA PMID:19468302; TAS
- RAB35 (RAB35, member RAS oncogene family): involved in, IMP PMID:16950109
- RACGAP1 (Rac GTPase activating protein 1): involved in, IDA PMID:11085985; IMP PMID:16236794; IC PMID:18511905; IDA PMID:19468302; 2 more
- RASA1 (RAS p21 protein activator 1): involved in, ISS
- RHOB (ras homolog family member B): involved in, IMP PMID:16236794; IEA
- RHOC (ras homolog family member C): involved in, IDA PMID:16236794; IBA; IEA
- SEPTIN6 (septin 6): involved in, TAS PMID:11809673
- SNX18 (sorting nexin 18): involved in, IMP PMID:22718350; IEA
- SNX33 (sorting nexin 33): involved in, IMP PMID:22718350; IEA
- SNX9 (sorting nexin 9): involved in, IMP PMID:22718350; IEA
- SON (SON DNA and RNA binding protein): acts upstream of, IMP PMID:21504830
- SPAST (spastin): involved in, IMP PMID:21310966
- SPTBN1 (spectrin beta, non-erythrocytic 1): involved in, IMP PMID:17620337
- STAMBP (STAM binding protein): acts upstream of or within, IMP PMID:18388320
- STMN1 (stathmin 1): involved in, IMP (occurs in hematopoietic cell) PMID:25122120
- TRIM36 (tripartite motif containing 36): involved in, IMP PMID:28087737
- TTC19 (tetratricopeptide repeat domain 19): involved in, TAS PMID:20208530
- UNC119 (unc-119 lipid binding chaperone): involved in, IMP PMID:23535298; IBA
- USP8 (ubiquitin specific peptidase 8): acts upstream of or within, IMP PMID:18388320
- ZNF365 (zinc finger protein 365): acts upstream of or within, IMP PMID:16617106

Genes annotated directly: involved in, IBA (5):
CFL1, MYH14, ROCK1, ROCK2, RTKN

Genes annotated directly: involved in, IEA (4):
ZFYVE26, LZTS2, RHOA, MAP9

Complexes and other annotated entities (3):
- Exocyst, EXOC6B variant: involved in, NAS PMID:22420621
- Chromosomal passenger complex, AURKB variant: involved in, NAS PMID:17956729
- Exocyst, EXOC6 variant: involved in, NAS PMID:22420621

Further genes annotated to more specific terms (24):
CHMP2B, KLHDC8B, CHMP7, IQGAP1, ZFYVE19, SPART, CHMP4C, MTMR4, CHMP3, ARF1, IQGAP2, CHMP6, VPS4B, CHMP5, CHMP2A, IST1, IQGAP3, VPS4A, CHMP4BP1, CHMP1A, CHMP4A, CNTROB, MTMR3, CHMP1B
